Organism: Aspergillus nidulans FGSC A4
Source: Gene Ontology annotations
Aspect: molecular function
Evidence codes: IBA biological aspect of ancestor

Genes annotated directly (2):
- ANIA_03707 (M20 family metallo-hydrolase): enables, IBA
- ANIA_10932 (M20 family metallo-hydrolase): enables, IBA

GO term: allantoate deiminase activity
Catalysis of the reaction: allantoate + H2O + 2 H+ = (S)-2-ureidoglycine + NH4+ + CO2.
Identifier: GO:0047652
Parent terms: is a hydrolase activity, acting on carbon-nitrogen (but not peptide) bonds, in linear amidines
